Organism: Homo sapiens
Source: miEAA, NPInter mature

microRNAs (12):
- hsa-miR-154-3p
- hsa-miR-218-1-3p
- hsa-miR-370-3p
- hsa-miR-378a-5p
- hsa-miR-378b
- hsa-miR-378c
- hsa-miR-378d
- hsa-miR-378e
- hsa-miR-378f
- hsa-miR-378h
- hsa-miR-378i
- hsa-miR-422a

microRNA set: NONHSAG002009
